Organism: Homo sapiens
Source: Harmonizome dataset PFOCR Pathway Figure Associations 2023
Set type: pathway

Genes (10):
MAPK8, MAPK1, ELK4, E2F4, PTPRR, INHBE, ITGA6, SRF, MYC, RPS6KA3

Gene set: PMC2733081__F4
MAPK Signaling Cascade is a Central Hub in the Regulation of Cell Cycle, Apoptosis and Cytoskeleton Remodeling by Tripeptidyl-Peptidase II (Pathway Figure Optical Character Recognition, )
Study: PMC2733081
Link: https://pfocr.wikipathways.org/figures/PMC2733081__F4.html
